FKBP9
Homo sapiens, Enrichr library BioPlex 2017

Set type: proteins that physically interact with the named protein or belong to its complex
Resource: http://bioplex.hms.harvard.edu/

Genes (14):
- COL4A6 (collagen type IV alpha 6 chain)
- CBY1 (chibby 1, beta catenin antagonist)
- ADAMTS12 (ADAM metallopeptidase with thrombospondin type 1 motif 12)
- TCF20 (transcription factor 20)
- RAVER1 (ribonucleoprotein, PTB binding 1)
- CHTF8 (chromosome transmission fidelity factor 8)
- PRCC (proline rich mitotic checkpoint control factor)
- DAG1 (dystroglycan 1)
- TCF3 (transcription factor 3)
- COL4A2 (collagen type IV alpha 2 chain)
- FN1 (fibronectin 1)
- PTPRS (protein tyrosine phosphatase receptor type S)
- COL2A1 (collagen type II alpha 1 chain)
- RPL23 (ribosomal protein L23)
